Organism: Mus musculus
Source: Alliance of Genome Resources disease annotations
Evidence codes: IEA electronic annotation

Associated genes (1):
- Ccdc34 (coiled-coil domain containing 34): implicated via orthology, IEA based on CCDC34 (Hsa)

Disease: spermatogenic failure 76
A spermatogenic failure characterized by oligoasthenoteratozoospermia that has material basis in homozygous mutation in the CCDC34 gene on chromosome 11p14.1.
Identifier: DOID:0070575
Synonyms: SPGF76
Parent terms: is a autosomal recessive disease; is a spermatogenic failure
